box C/D sno(s)RNA 3'-end processing
Danio rerio, Gene Ontology annotations

Any process involved in forming the mature 3' end of a box C/D RNA molecule.

Identifier: GO:0000494
Synonyms: box C/D RNA 3' end processing
Parent terms: is a sno(s)RNA 3'-end processing; is a box C/D sno(s)RNA processing
Aspect: biological process
Evidence codes: ISS sequence or structural similarity

Genes annotated directly (1):
- larp7 (La ribonucleoprotein 7, transcriptional regulator): involved in, ISS
